Gene list: PMC8268371-12885 2021 8511 MOESM1 ESM.xlsx-ETCC-006 down-ETCC-006 Genes Underexpressed Compared To MCF10A P-Value 0 05
Species: Homo sapiens
Database: Enrichr library Rummagene signatures
Study: PMC8268371
Set type: gene sets mined from supplementary tables of open-access papers
Resource: https://rummagene.com/

Labelled down (191):
KIAA1217, MFSD6, NCOA7, OCIAD2, SPTBN2, CAVIN2, ELMO3, CEBPD, GPRC5C, TNFRSF10B, MAP3K21, CDK18, TENT5B, RALGAPA2, COL4A6, ADGRE2, EPAS1, DNER, RABGGTA, PRKY, TGFBR3, ETS2, STAT3, EPB41L4B, TMEM164,
MSLN, PLEKHG5, KLF4, CREG1, KCNIP3, PKP3, IL1A, HSPA4L, CASZ1, PLXNB1, PDE4D, SRGAP3, ASS1, CELSR2, PPARGC1B, PLEKHA6, CDC42SE2, DYRK1B, RAB3D, RNF144B, AP1S3, SFN, FAM241A, NOTCH1, KLHL29,
EPB41L4A, SESN1, ACSL1, LAMB3, PARD6G, SLC22A5, SYNE2, PTPN6, STOM, LDLRAD3, PLEKHG3, KRT8, GLS2, ARL4A, CRYBG1, STON2, PROS1, IFNGR1, OSBPL5, ADAM15, TRERF1, MIOS, JUP, PRRG4, CD24,
LRATD2, TLE3, GM2A, GCLC, TP53INP1, SIK1, TSPYL2, ABCA5, SEMA3F, AVPI1, LTB4R, PSTPIP2, MR1, PRKAG2, NFIA, EFNA1, LRBA, PPTC7, NBEAL2, ARRDC4, BIRC3, CRABP2, DDIT4, RAB4A, SEC14L2,
LGALS3BP, GIT1, PRKX, TYMP, ACP6, SLC7A11, TACSTD2, ADGRE5, LAMA3, RAB3IP, ELL3, HSBP1L1, LIMK2, MAP3K5, H2AC25, NEO1, DLG5, ALDH3A2, S100A2, CD82, DSG2, TSC22D3, ITPKC, BCR, TACC2,
TNFRSF10A, CASP5, PER1, PKP2, ABLIM1, SDC3, TNFRSF10D, LLGL2, SLC30A1, MFSD2A, GALNT3, ZNF219, TFPI, ZBTB7B, STXBP2, FOXO1, KCTD12, GPRC5A, MCC, TBC1D8, BTG1, DAB2IP, SOX15, NAV2, MDM2,
IFIH1, RGS2, DSC3, IGSF9B, ZBTB43, PNRC1, PIK3C2B, FADS2, TTC39B, SLC22A23, PTER, CDKN1A, SH3YL1, ANXA3, EFNB1, RNF44, S100A10, TNFRSF10C, F2RL1, TRIM35, BCL2L11, PTK2B, NUPR1, CASP4, FBXL16,
ITPKB, NAPRT, DGKA, GAREM1, CAPG, KDM7A, CIPC, EPHX2, KLF5, DTX4, KRT10, FLRT3, OSBP2, TMEM33, IMPA2, CDS1
